Set: PMC9307778-41467 2022 31919 MOESM8 ESM.xlsx-CRISPRI SCREEN FDR0 1 SE Down-Unnamed 4
Species: Homo sapiens
Database: Enrichr library Rummagene signatures
Study: PMC9307778
Set type: gene sets mined from supplementary tables of open-access papers
Resource: https://rummagene.com/

Labelled down (38):
- ZMIZ1 (zinc finger MIZ-type containing 1)
- TMEM254 (transmembrane protein 254)
- KBTBD4 (kelch repeat and BTB domain containing 4)
- PRKCH (protein kinase C eta)
- CXCL6 (C-X-C motif chemokine ligand 6)
- MCOLN3 (mucolipin TRP cation channel 3)
- ALDH3B2 (aldehyde dehydrogenase 3 family member B2)
- CXCL2 (C-X-C motif chemokine ligand 2)
- XTBD1 (XRN2 binding domain containing 1)
- ITGA2 (integrin subunit alpha 2)
- CXCL5 (C-X-C motif chemokine ligand 5)
- TNF (tumor necrosis factor)
- PLAT (plasminogen activator, tissue type)
- CCDC181 (coiled-coil domain containing 181)
- POMT1 (protein O-mannosyltransferase 1)
- MSANTD3 (Myb/SANT DNA binding domain containing 3)
- PPT2 (palmitoyl-protein thioesterase 2)
- ATXN2L (ataxin 2 like)
- GDPD1 (glycerophosphodiester phosphodiesterase domain containing 1)
- ARID3A (AT-rich interaction domain 3A)
- FRAS1 (Fraser extracellular matrix complex subunit 1)
- GJB3 (gap junction protein beta 3)
- FOS (Fos proto-oncogene, AP-1 transcription factor subunit)
- FZR1 (fizzy and cell division cycle 20 related 1)
- TIAM2 (TIAM Rac1 associated GEF 2)
- AKT1S1 (AKT1 substrate 1)
- GDF15 (growth differentiation factor 15)
- MMP10 (matrix metallopeptidase 10)
- SLC36A4 (solute carrier family 36 member 4)
- CXCL3 (C-X-C motif chemokine ligand 3)
- AP5Z1 (adaptor related protein complex 5 subunit zeta 1)
- BACH2 (BACH transcriptional regulator 2)
- RASD1 (ras related dexamethasone induced 1)
- ANKRD13B (ankyrin repeat domain 13B)
- CXCL1 (C-X-C motif chemokine ligand 1)
- NINJ1 (ninjurin 1)
- SPATC1L (spermatogenesis and centriole associated 1 like)
- PLAG1 (PLAG1 zinc finger)
